# PTBP2

Organism: Homo sapiens
Source: Harmonizome dataset Pathway Commons Protein-Protein Interactions
Set type: interacting protein
Association: protein-protein associations from low-throughput or high-throughput protein-protein interaction data
Measurement: association by data aggregation

polypyrimidine tract binding protein 2. The protein encoded by this gene binds to intronic polypyrimidine clusters in pre-mRNA molecules and is implicated in controlling the assembly of other splicing-regulatory proteins. This protein is very similar to the polypyrimidine tract binding protein (PTB) but most of its isoforms are expressed primarily in the brain. Alternative splicing results in multiple transcript variants. [provided by RefSeq, Jul 2014] (NCBI Entrez Gene Database, 58155)

Genes (599):
CHD1L, U2AF1, ERI2, MATR3, SRSF7, NFKB2, DYNC1LI1, SRP72, SNRNP48, SNRNP70, PELO, SNRNP40, HIC2, VPS33A, TENT4A, MAGEE2, PARP1, TUBGCP2, BID, PRPF8, PFKM, SMARCC1, MED16, LRRC40, RBMX,
PSMC2, GEMIN4, POLR3E, ETF1, APC, WDR33, LIMS1, HSPA1B, RBBP7, ARHGEF2, LAS1L, NRG1, CKAP5, EXOC5, EIF4A1, MRE11, EDC4, PPFIA1, MARK2, NIPBL, CUL1, FRG1, HIRA, DDX19B, NUP155,
SMARCC2, AP1B1, RBMS1, FUS, COPA, ACTR2, SNAPC4, FANCD2, TUBA1C, HSPA12A, AHNAK, TARDBP, IQCB1, NPM1, TUBG1, GSK3B, COPG2, AKAP8, NARF, DDX17, GEMIN6, NUDC, CSNK1E, ZNF638, MTA3,
UMPS, SCN3A, KNL1, CDC14A, EIF5B, UBE2N, ERCC6L, SMARCB1, KANSL1, NUDT21, GMPS, MAGOH, TMPO, MED12L, CCDC77, BZW1, BBS9, RBBP4, SNRNP200, CSNK1D, KPNA2, FAF1, PHF5A, DOCK5, AIMP2,
PSMD11, SPEN, KIF11, NACC1, PCBP3, CTNNB1, XRN2, DIAPH3, PUF60, EXOC7, MYH9, TRIP13, HSP90B1, HSPA6, HNRNPA2B1, GTPBP1, MAP2K7, BUB3, MYBBP1A, WRNIP1, TRIM33, CNOT10, ETV6, SF3A1, CCNB1,
HSP90AA1, TRUB1, RNF17, ACTR1A, OGT, MAD1L1, BAZ1A, MYO15B, PRKDC, ADGRV1, PHGDH, RUVBL1, MSH2, AFG2A, EIF2B4, HNRNPM, USP39, TAF1, SMC4, ILF2, EIF3G, KHSRP, CTNNA1, HIP1R, HNRNPK,
TNFAIP2, XRCC6, EIF4G2, HSPA8, TPX2, COPB1, PRP4K, STAT3, PCMTD2, KIF2C, EIF3I, TRMT1L, RFC4, XPC, MACF1, RPS13, NAT10, SMCHD1, CDK17, CCT4, RFC5, SMARCD1, EIF5A2, NONO, UBE2E2,
SRP54, AXIN1, HELLS, XPO5, DCTN2, GIPC1, RPS6KB2, GRIA4, EWSR1, KIF4A, RBBP5, NOL8, NUF2, EIF4A3, RBM14, LARS1, MYH2, PTBP3, TANC2, CAPG, SNW1, UBL4A, FHOD1, ARFIP1, TEX15,
MED12, DSP, SMC1A, CAMSAP2, TUBB, CCT2, HNRNPF, RB1CC1, DDX41, RAD50, CHD8, TRIM21, UBC, SPTBN1, TIAL1, EHMT1, COPB2, DDX39A, DMAP1, RALY, CDKN2AIP, IPO9, PRPF3, DYNC1LI2, IQGAP3,
KIF21A, TAF15, NSF, RFX1, PSMD2, SCRIB, LMNA, BUB1B, CAPZA1, DIAPH1, SACK1H, XRCC5, SEC23A, SRSF1, MVP, LAGE3, GOLGA2, EIF2S3, SNX2, SMN2, SNRPE, DDX6, EPPK1, TBL1XR1, CPSF2,
EPS8L2, DDX3X, SEPTIN9, YWHAE, SACK1D, PSMC4, EHD1, DDX39B, SREK1, SYMPK, BRD8, SUMO2, SETX, HNRNPU, SSUH2, COPG1, PKN2, MELK, TUBGCP3, RFC3, CCT3, TLN2, RCOR1, HUWE1, NIBAN2,
SRRM1, CELF1, UBE2S, H1-4, PPM1D, PDLIM7, TCP1, GOLGB1, SHROOM3, ARHGEF1, CSNK1A1, CAMSAP3, NSUN5, EXOSC10, MAP2, PLRG1, RPLP0, RNF32-DT, ZC3HC1, HMMR, POLR3D, PSMC5, IQGAP1, SEH1L, TUBB4B,
DEPDC7, PPP1CA, PLEC, ANAPC1, TRRAP, POLR1C, DRG1, CNOT1, ANLN, CLINT1, WDR18, CLASP2, ACTB, LMO7, RPL31, THRAP3, YLPM1, RTCB, SCAF8, KLHL40, CDC42EP1, FYTTD1, TUBGCP4, RANGAP1, CROCC,
GSDME, LRRFIP2, SFPQ, SMARCAD1, EEF1A1, NELFB, PRPF19, SHC1, EIF4A2, EXOC4, ERCC1, DDX19A, RBM4, RBM10, CHEK1, MAP2K4, PARVB, DYNC1H1, RPL13, RNF130, ANAPC2, TCF20, NUP93, VPS33B, PSMD12,
ANXA11, TSG101, PCBP1, VPS36, OTUD4, HLTF, SNRPA1, CDC23, TLN1, INTS6, DYNLL2, U2SURP, UNC45A, BACH1, MTA2, DTYMK, NCAPH, HSPA5, PSMD3, HDAC1, ECT2, CCT8, MDN1, ABCF3, TRIM28,
BRD2, PPIH, RXRB, CALCOCO2, NDC80, DDB1, SCYL2, NBN, HBS1L, DNM2, HERC1, PCBP2, NCOR1, INTS8, PSMC6, PTBP1, RNPC3, HNRNPD, YEATS4, SNX12, CDC16, HNRNPAB, TWF1, XIRP1, CDC73,
GPS2, DOCK8, MSH6, IPO7, RRP36, RAVER1, PICALM, DDX42, TMEM33, PRPF6, PIMREG, HSPB1, DNM1L, VIPAS39, HDAC2, CCT5, BANF1, CPSF3, BCAS2, UBN1, RANBP2, DDX5, BUB1, STAG2, ARCN1,
KDM1A, SF3A3, MTREX, CPSF7, GTF2I, SFI1, COPS5, CSE1L, RFX5, TUBA4A, GATAD2A, SPTAN1, STK24, UPF1, HNRNPC, TNPO1, LENG9, SUMO1, CDK9, ADNP, TPR, MAP7, PSMC1, SUGT1, PDCD7,
EFTUD2, SEC24C, POLD1, ENKD1, CNOT12, GAPDH, GCN1, CCNT1, KPNB1, HNRNPUL1, RIF1, CDC20, ORC3, TOM1, HSP90AB1, IPO5, SUGP2, NCAPD2, PAK4, SACS, TMOD3, PARVA, NUP107, SMARCE1, FEN1,
ENAH, PPP2R1A, VIM, RBM17, DDX47, CNOT3, TMTC2, USP10, PCNT, PUM1, SNRPD3, ORC2, BCLAF1, STIP1, CELF2, OXSR1, PSMD13, SART1, SNRPD1, KHDRBS1, ANXA7, CDC27, SRP68, ZBTB7C, GTF3C2,
SNRPA, UCHL5, EPB41L3, VPS51, ITPK1, HDLBP, GTF3C5, SF3B3, FERMT1, SF3B1, ELAVL1, USO1, SMC3, SF3A2, RFC2, CARD10, CWC15, RBM45, CCT6A, GULP1, PSMD1, PNN, HSD17B4, UPF2, EHD4,
RPL24, SENP3, CDC5L, HAUS7, BRD4, SUPT16H, FAM110B, GNB3, PRCC, SIN3A, INTS1, HSPD1, RPL22, BRD7, KHDRBS3, CHERP, ARGLU1, RUVBL2, ERAL1, ABCF1, ARHGEF17, LRWD1, TRAP1, QKI, ZMAT5,
UBE2M, PFKP, DIDO1, DNAJA1, STAB1, RAD18, FANCI, USP24, PSTPIP2, BTAF1, CTNND1, CLASP1, SRSF4, MPP2, CSTF3, ELF2, PSMC3, RBM39, MED4, RPS6KA4, SMARCA5, YWHAH, ROCK2, FLII, ANAPC7,
PLK1, EIF2D, AURKB, CCT7, GNAS, ACTL6A, PCM1, RBM7, ELP1, THAP1, INTS3, EIF3B, NF1, SMC2, TAF5L, U2AF2, EXOC2, SF3B2, UBA5, FASN, ARID1A, HNRNPH1, RACGAP1, LRRC1

Link: http://www.ncbi.nlm.nih.gov/gene/58155
